SF3A3 (Homo sapiens): relations recorded in curated interaction databases

SF3A3 interacts with ABI1 (BioGRID) [PMID 26344197]; ACE2 (BioGRID) [PMID 36057605]; ACTC1 (BioGRID) [PMID 30890647]; ACTN1 (BioGRID) [PMID 22863883]; ACTN4 (BioGRID) [PMID 22863883]; ACTR1A (BioGRID) [PMID 26344197]; ADARB1 (BioGRID) [PMID 32433965]; AHCY (BioGRID) [PMID 24981860]; ALDH18A1 (BioGRID) [PMID 24981860]; ANXA4 (IntAct/BioGRID) [PMID 28514442]; ANXA5 (IntAct/BioGRID) [PMID 27173435]; APBB1 (BioGRID) [PMID 16055720]; APP (BioGRID) [PMID 21832049]; ARHGAP24 (BioGRID) [PMID 36168627]; ASXL1 (BioGRID) [PMID 32683582]; ASXL2 (BioGRID) [PMID 33995658]; ATF1 (BioGRID) [PMID 25192599, 29884807, 35271311]; ATXN1 (IntAct) [PMID 32814053]; ATXN3 (BioGRID) [PMID 30455355]; BAG2 (BioGRID) [PMID 33961781]; BAG4 (IntAct/BioGRID) [PMID 28514442]; BAP1 (BioGRID) [PMID 35446349]; BIRC3 (BioGRID) [PMID 30948266]; BRCA1 (BioGRID) [PMID 26831064]; BRD4 (BioGRID) [PMID 35987950].
SF3A3 interacts with CALR (BioGRID) [PMID 35831314]; CAND1 (IntAct/BioGRID) [PMID 21145461]; CCDC85B (IntAct/BioGRID) [PMID 16189514]; CCDC97 (IntAct/BioGRID) [PMID 28514442, 33961781]; CD2BP2 (BioGRID) [PMID 28561026]; CDAN1 (BioGRID) [PMID 22863883]; CDC5L (IntAct/BioGRID) [PMID 20467437]; CDK5RAP2 (IntAct) [PMID 35709258]; CDK9 (BioGRID) [PMID 26209609]; CEP63 (IntAct) [PMID 35709258]; CFTR (IntAct) [PMID 36012204]; CGN (BioGRID) [PMID 35831314]; CHD4 (BioGRID) [PMID 28977666]; CHERP (BioGRID) [PMID 24981860, 35831314]; CHM (IntAct) [PMID 19615732]; CIC (BioGRID) [PMID 29844126]; CIT (BioGRID) [PMID 31586073]; COPA (BioGRID) [PMID 35831314]; COPG1 (BioGRID) [PMID 35831314]; COPS3 (BioGRID) [PMID 26344197]; COPS5 (IntAct/BioGRID) [PMID 21145461]; CRBN (BioGRID) [PMID 26990986]; CRNKL1 (BioGRID) [PMID 35831314]; CTNNBL1 (BioGRID) [PMID 35831314]; CUL3 (BioGRID) [PMID 35563538].
SF3A3 interacts with CUL7 (BioGRID) [PMID 24711643]; CWC15 (BioGRID) [PMID 35831314]; DCTN1 (BioGRID) [PMID 26344197]; DDA1 (BioGRID) [PMID 37689310]; DDB1 (BioGRID) [PMID 26344197]; DDX23 (BioGRID) [PMID 22939629]; DDX39B (BioGRID) [PMID 35831314]; DDX41 (IntAct) [PMID 25920683]; DDX42 (BioGRID) [PMID 35271311]; DDX46 (BioGRID) [PMID 22939629, 26344197, 35831314]; DHX15 (IntAct/BioGRID) [PMID 26344197, 29021621, 35831314]; DNAJC8 (BioGRID) [PMID 35271311]; DOT1L (BioGRID) [PMID 35850772]; EED (BioGRID) [PMID 24457600]; EEF1D (BioGRID) [PMID 22939629]; EFTUD2 (BioGRID) [PMID 28515276]; EIF4G1 (BioGRID) [PMID 22939629, 26344197]; EMC2 (IntAct/BioGRID) [PMID 26496610, 27342126]; EP300 (BioGRID) [PMID 30110629, 33742100]; EPB41 (BioGRID) [PMID 26344197]; EPHA2 (IntAct/BioGRID) [PMID 30021884]; ERP44 (BioGRID) [PMID 24981860]; ESR2 (BioGRID) [PMID 29509190]; EXOSC10 (BioGRID) [PMID 35831314]; FANCD2 (BioGRID) [PMID 31180492].
SF3A3 interacts with FBXW7 (BioGRID) [PMID 25720964]; FGF11 (BioGRID) [PMID 28027390]; FHL1 (BioGRID) [PMID 24981860]; FLII (BioGRID) [PMID 35831314]; FLNC (BioGRID) [PMID 22939629]; FN1 (IntAct/BioGRID) [PMID 19738201]; FOS (IntAct) [PMID 20195357]; FOXB1 (IntAct/BioGRID) [PMID 25609649]; FOXC1 (BioGRID) [PMID 34551306]; FOXQ1 (IntAct/BioGRID) [PMID 25609649]; FTSJ1 (IntAct) [PMID 17353931]; FUS (BioGRID) [PMID 25192599, 29884807, 35271311]; GATA4 (BioGRID) [PMID 35182466]; GPATCH11 (BioGRID) [PMID 35271311]; GTF2F1 (BioGRID) [PMID 22939629]; H3C1 (BioGRID) [PMID 26527279]; H3C10 (BioGRID) [PMID 26527279]; H3C11 (BioGRID) [PMID 26527279]; H3C12 (BioGRID) [PMID 26527279]; H3C2 (BioGRID) [PMID 26527279]; H3C3 (BioGRID) [PMID 26527279]; H3C4 (BioGRID) [PMID 26527279]; H3C6 (BioGRID) [PMID 26527279]; H3C7 (BioGRID) [PMID 26527279]; H3C8 (BioGRID) [PMID 26527279].
SF3A3 interacts with H4C1 (BioGRID) [PMID 30804502]; H4C11 (BioGRID) [PMID 30804502]; H4C12 (BioGRID) [PMID 30804502]; H4C13 (BioGRID) [PMID 30804502]; H4C14 (BioGRID) [PMID 30804502]; H4C15 (BioGRID) [PMID 30804502]; H4C16 (BioGRID) [PMID 30804502]; H4C2 (BioGRID) [PMID 30804502]; H4C3 (BioGRID) [PMID 30804502]; H4C4 (BioGRID) [PMID 30804502]; H4C5 (BioGRID) [PMID 30804502]; H4C6 (BioGRID) [PMID 30804502]; H4C8 (BioGRID) [PMID 30804502]; H4C9 (BioGRID) [PMID 30804502]; HAPSTR1 (BioGRID) [PMID 35776542]; HEXIM1 (BioGRID) [PMID 29845934]; HGS (BioGRID) [PMID 22863883]; HMG20B (BioGRID) [PMID 35831314]; HNF4A (BIND) [PMID 14988562]; HNRNPA1 (BioGRID) [PMID 35831314]; HNRNPA2B1 (BioGRID) [PMID 35831314]; HNRNPC (BioGRID) [PMID 35831314]; HNRNPH3 (BioGRID) [PMID 22939629]; HNRNPM (BioGRID) [PMID 35831314]; HNRNPR (BioGRID) [PMID 22939629].
SF3A3 interacts with HSPA2 (BioGRID) [PMID 33961781]; HSPA8 (IntAct/BioGRID) [PMID 28514442, 32687490, 33961781]; HSPB1 (IntAct/BioGRID) [PMID 25277244]; HSPBP1 (IntAct/BioGRID) [PMID 28514442]; HSPD1 (BioGRID) [PMID 35831314]; HTT (IntAct) [PMID 32814053]; HUWE1 (BioGRID) [PMID 25147182]; IDH2 (BioGRID) [PMID 24981860]; IFI16 (BioGRID) [PMID 31665637]; IPO9 (BioGRID) [PMID 35831314]; ISY1 (BioGRID) [PMID 26344197]; JPH3 (IntAct) [PMID 32814053]; JUN (IntAct) [PMID 25609649]; KAT6A (BioGRID) [PMID 33995658]; KCTD12 (BioGRID) [PMID 28869606]; KDM1A (BioGRID) [PMID 35831314]; KDM4C (IntAct/BioGRID) [PMID 24981860]; KDM4D (IntAct/BioGRID) [PMID 24981860]; KIF14 (BioGRID) [PMID 31586073]; KIF20A (BioGRID) [PMID 31586073]; LSM4 (BioGRID) [PMID 26344197]; LYN (IntAct/BioGRID) [PMID 31980649]; MAD2L1 (BioGRID) [PMID 33961781]; MALAT1 (BioGRID) [PMID 28973437]; MAPT (IntAct) [PMID 35063084].
SF3A3 interacts with MATR3 (BioGRID) [PMID 26344197]; MCM4 (BioGRID) [PMID 26344197]; MCM5 (BioGRID) [PMID 24981860, 26344197]; MCM6 (BioGRID) [PMID 35831314]; MEN1 (BioGRID) [PMID 35850772]; MEPCE (BioGRID) [PMID 29845934]; METTL14 (IntAct/BioGRID) [PMID 29507755]; MIR106B (BioGRID) [PMID 28431233]; MIR107 (BioGRID) [PMID 28431233]; MIR141 (BioGRID) [PMID 28431233]; MIR145 (BioGRID) [PMID 28431233]; MIR155 (BioGRID) [PMID 28431233]; MIR199A1 (BioGRID) [PMID 28431233]; MIR200A (BioGRID) [PMID 28431233]; MIR200C (BioGRID) [PMID 28431233]; MIR206 (BioGRID) [PMID 28431233]; MIR214 (BioGRID) [PMID 28431233]; MIR221 (BioGRID) [PMID 28431233]; MIR34A (BioGRID) [PMID 28431233]; MIR34B (BioGRID) [PMID 28431233]; MIR429 (BioGRID) [PMID 28431233]; MIR451A (BioGRID) [PMID 28431233]; MIRLET7A2 (BioGRID) [PMID 28431233]; MIRLET7E (BioGRID) [PMID 28431233]; MIRLET7G (BioGRID) [PMID 28431233].
SF3A3 interacts with MIRLET7I (BioGRID) [PMID 28431233]; MKI67 (IntAct/BioGRID) [PMID 26949251]; MTNR1B (IntAct/BioGRID) [PMID 26514267]; MYC (BioGRID) [PMID 29467282, 35013218, 36424410]; MYCN (BioGRID) [PMID 35013218]; NCBP2 (IntAct) [PMID 32960270]; NCBP3 (IntAct) [PMID 32960270]; NCF1 (IntAct/BioGRID) [PMID 30833792]; NKAPD1 (IntAct/BioGRID) [PMID 28514442]; NR2C2 (BioGRID) [PMID 30463901]; NTRK1 (BioGRID) [PMID 25921289]; OBSL1 (BioGRID) [PMID 24711643]; ODF2 (IntAct) [PMID 35709258]; OGT (BioGRID) [PMID 32994395]; PA2G4 (IntAct/BioGRID) [PMID 27173435]; PACSIN2 (BioGRID) [PMID 35831314]; PHF5A (IntAct/BioGRID) [PMID 24981860, 33961781, 35831314]; PLEKHA4 (BioGRID) [PMID 31091453]; PLRG1 (BioGRID) [PMID 26344197]; POC5 (IntAct) [PMID 35709258]; POP1 (BioGRID) [PMID 26344197]; PRC1 (BioGRID) [PMID 31586073]; PRKN (BioGRID) [PMID 35509820, 35987950]; PRMT1 (BioGRID) [PMID 34728620]; PRMT5 (IntAct/BioGRID) [PMID 22365833, 35365208].
SF3A3 interacts with PRPF19 (BioGRID) [PMID 22939629, 26344197]; PRPF3 (BioGRID) [PMID 22939629]; PRPF31 (BioGRID) [PMID 22939629, 26344197]; PRPF4 (BioGRID) [PMID 26344197]; PRPF40A (BioGRID) [PMID 16055720]; PRPF40B (BioGRID) [PMID 26344197]; PRPF6 (BioGRID) [PMID 26344197]; PRPF8 (BioGRID) [PMID 28515276]; PRPS2 (BioGRID) [PMID 33961781]; PSMA3 (BioGRID) [PMID 22079093]; PSMD14 (BioGRID) [PMID 30745168]; PSME3 (BioGRID) [PMID 26344197]; PSME3IP1 (BioGRID) [PMID 35831314]; PTP4A2 (BioGRID) [PMID 28675297]; PUF60 (IntAct/BioGRID) [PMID 17353931, 26344197, 35831314]; PYHIN1 (BioGRID) [PMID 28077445]; QPRT (IntAct/BioGRID) [PMID 26186194, 28514442, 33961781]; RAD21 (BioGRID) [PMID 22939629]; RAE1 (BioGRID) [PMID 19615732]; RANBP3 (BioGRID) [PMID 35831314]; RBM17 (IntAct/BioGRID) [PMID 24981860, 28514442, 33961781, 35271311, 35831314]; RBM39 (BioGRID) [PMID 28302793, 35271311]; RBM5 (BioGRID) [PMID 35271311]; RBM7 (IntAct/BioGRID) [PMID 26186194, 28514442]; RCHY1 (BioGRID) [PMID 34091597].
SF3A3 interacts with RECQL4 (BioGRID) [PMID 29229926]; RGS9 (IntAct/BioGRID) [PMID 30021884]; RNF2 (BioGRID) [PMID 24457600]; RNPS1 (IntAct/BioGRID) [PMID 26496610]; RPL35A (BioGRID) [PMID 33961781]; SART1 (BioGRID) [PMID 22939629, 26344197]; SCARB2 (IntAct/BioGRID) [PMID 30833792]; SF1 (IntAct) [PMID 26420826]; SF3A1 (BIND/IntAct/DIP/BioGRID) [PMID 8022796, 11533230, 17098193, 22365833, 22939629, 24981860 and 6 more]; SF3A2 (IntAct/BioGRID) [PMID 12234937, 17332742, 22939629, 24981860, 26344197, 35271311 and 1 more]; SF3B1 (BioGRID) [PMID 22939629, 24981860, 26344197, 35271311, 35831314]; SF3B2 (BioGRID) [PMID 24981860, 35271311, 35831314]; SF3B3 (IntAct/BioGRID) [PMID 22939629, 24981860, 26344197, 30021884, 35271311, 35831314]; SF3B4 (BioGRID) [PMID 22939629, 35831314]; SF3B5 (BioGRID) [PMID 24981860, 35271311, 35831314]; SF3B6 (BioGRID) [PMID 24981860, 35271311, 35831314]; SHMT2 (BioGRID) [PMID 24981860]; SKA3 (BioGRID) [PMID 33106477]; SLFN11 (BioGRID) [PMID 33863777]; SMCHD1 (BioGRID) [PMID 24981860]; SMNDC1 (IntAct/BioGRID) [PMID 17353931, 33961781, 35831314]; SND1 (IntAct/BioGRID) [PMID 27173435]; SNIP1 (BioGRID) [PMID 30404004]; SNRNP200 (BioGRID) [PMID 26344197, 35831314]; SNRNP40 (BioGRID) [PMID 37689310].
SF3A3 interacts with SNRNP70 (BioGRID) [PMID 22939629, 26344197, 35831314]; SNRPA (BioGRID) [PMID 22939629, 26344197, 35271311, 35831314]; SNRPA1 (IntAct/DIP/BioGRID) [PMID 8211112, 22939629, 24981860, 26186194, 26344197, 28514442 and 3 more]; SNRPB (BioGRID) [PMID 22863883, 33961781, 35271311, 35831314]; SNRPB2 (IntAct/BioGRID) [PMID 22939629, 26344197, 27173435, 33961781, 35271311, 35831314]; SNRPC (BioGRID) [PMID 26344197, 35271311]; SNRPD1 (BioGRID) [PMID 26344197, 35271311, 35831314]; SNRPD2 (BioGRID) [PMID 26344197, 35271311, 35831314]; SNRPD3 (BioGRID) [PMID 26344197, 35831314]; SNRPE (IntAct/BioGRID) [PMID 28514442, 33961781, 35831314]; SNRPF (IntAct/BioGRID) [PMID 28514442, 33961781, 35271311]; SNRPG (BioGRID) [PMID 28514442, 33961781]; SNRPGP15 (IntAct) [PMID 28514442]; SNRPN (IntAct/BioGRID) [PMID 28514442, 33961781]; SNW1 (IntAct/BioGRID) [PMID 20467437, 35831314]; SPIN1 (IntAct/BioGRID) [PMID 26186194, 28514442]; SREK1 (BioGRID) [PMID 14559993]; SRP68 (IntAct/BioGRID) [PMID 27173435]; SRPK1 (BioGRID) [PMID 22939629]; SRSF1 (BioGRID) [PMID 35831314]; SRSF2 (BioGRID) [PMID 35831314]; SRSF3 (BioGRID) [PMID 33961781]; SRSF9 (BioGRID) [PMID 22939629]; STAM2 (BioGRID) [PMID 22863883]; STAU1 (BioGRID) [PMID 30948266].
SF3A3 interacts with SUZ12 (BioGRID) [PMID 24457600]; TADA2A (IntAct/BioGRID) [PMID 21516116, 25416956]; TAF15 (BioGRID) [PMID 29884807]; TAF4 (BioGRID) [PMID 24981860]; TAGLN (IntAct) [PMID 32774160]; TCERG1 (BioGRID) [PMID 15456888, 16055720]; TCF3 (BioGRID) [PMID 22354994]; TERF2IP (BioGRID) [PMID 34079125]; TFIP11 (BioGRID) [PMID 35831314]; TOX4 (BioGRID) [PMID 22939629]; TRA2B (BioGRID) [PMID 35831314]; TRAP1 (IntAct/BioGRID) [PMID 27173435]; TRIM21 (BioGRID) [PMID 24981860]; TRIM28 (BioGRID) [PMID 35831314]; TRIM50 (BioGRID) [PMID 28431233]; TRIM67 (BioGRID) [PMID 36215168]; TRIM69 (IntAct/BioGRID) [PMID 21516116, 25416956]; TRMT2A (IntAct/BioGRID) [PMID 28514442]; TRPM8 (BioGRID) [PMID 22939629]; TSKS (BioGRID) [PMID 22939629]; TTC33 (BioGRID) [PMID 35271311]; TTC4 (BioGRID) [PMID 22939629]; U2AF2 (BioGRID) [PMID 35831314]; U2SURP (BioGRID) [PMID 24981860, 35831314]; UBE2N (IntAct/BioGRID) [PMID 27173435].
SF3A3 interacts with UFL1 (BioGRID) [PMID 32807901]; USP14 (BioGRID) [PMID 30425250]; USP47 (IntAct/BioGRID) [PMID 28514442]; VASP (BioGRID) [PMID 22939629]; VAV2 (IntAct/BioGRID) [PMID 18654987]; VIRMA (BioGRID) [PMID 29507755]; WBP4 (IntAct/BioGRID) [PMID 16055720]; WDHD1 (BioGRID) [PMID 26344197]; WWOX (BioGRID) [PMID 24550385]; XAB2 (BioGRID) [PMID 26344197]; ZC3H18 (BioGRID) [PMID 29298432]; ZDHHC17 (IntAct/BioGRID) [PMID 24705354]; ZNF212 (IntAct/BioGRID) [PMID 25416956, 31515488]; ZNF638 (BioGRID) [PMID 26344197]; ZNF830 (BioGRID) [PMID 26344197]; ZRANB1 (BioGRID) [PMID 35944360]; ZRSR2 (IntAct/BioGRID) [PMID 26186194, 28514442, 33961781].
SF3A3 is in a complex with ACIN1 (CORUM) [PMID 12226669]; ALYREF (CORUM) [PMID 11991638, 12226669]; AQR (CORUM) [PMID 11991638, 12226669]; BCAS2 (CORUM) [PMID 12226669]; BUD13 (IntAct/CORUM) [PMID 12226669, 14681455, 30765414, 31744343]; BUD31 (CORUM) [PMID 12226669]; CACTIN (CORUM) [PMID 11991638, 12226669]; CD2BP2 (CORUM) [PMID 12226669]; CDC40 (CORUM) [PMID 11991638, 12226669]; CDC5L (CORUM) [PMID 11991638, 12226669]; CDK12 (CORUM) [PMID 12226669]; CFAP20 (CORUM) [PMID 12226669]; CHERP (CORUM) [PMID 12234937]; CIRBP (CORUM) [PMID 12226669]; CPSF6 (CORUM) [PMID 12226669]; CRNKL1 (CORUM) [PMID 11991638, 12226669]; CTNNBL1 (CORUM) [PMID 12226669]; CWC15 (CORUM) [PMID 11991638, 12226669]; CWC22 (CORUM) [PMID 11991638, 12226669]; CWC27 (CORUM) [PMID 11991638]; DDX17 (CORUM) [PMID 12226669]; DDX23 (CORUM) [PMID 11991638, 12226669]; DDX39B (CORUM) [PMID 12226669]; DDX3X (CORUM) [PMID 12226669]; DDX41 (CORUM) [PMID 11991638, 12226669].
SF3A3 is in a complex with DDX46 (IntAct/CORUM) [PMID 12226669, 12234937, 14681455, 30765414, 31744343]; DDX5 (CORUM) [PMID 11991638, 12226669]; DHX15 (CORUM) [PMID 12226669, 12234937]; DHX16 (CORUM) [PMID 12226669]; DHX35 (CORUM) [PMID 11991638]; DHX38 (CORUM) [PMID 11991638, 12226669]; DHX8 (CORUM) [PMID 11991638, 12226669]; DHX9 (CORUM) [PMID 12226669]; DNAJC8 (CORUM) [PMID 12226669, 12234937]; EFTUD2 (CORUM) [PMID 11991638, 12226669]; EIF4A3 (CORUM) [PMID 11991638, 12226669]; ESS2 (CORUM) [PMID 11991638, 12226669]; FRG1 (CORUM) [PMID 11991638]; GPATCH1 (CORUM) [PMID 11991638]; HMG20B (CORUM) [PMID 12234937]; HNRNPA1 (CORUM) [PMID 11991638]; HNRNPA2B1 (CORUM) [PMID 11991638]; HNRNPA3 (CORUM) [PMID 11991638]; HNRNPC (CORUM) [PMID 11991638]; HNRNPF (CORUM) [PMID 11991638]; HNRNPH1 (CORUM) [PMID 11991638]; HNRNPK (CORUM) [PMID 11991638]; HNRNPM (CORUM) [PMID 11991638]; HNRNPR (CORUM) [PMID 11991638]; HNRNPU (CORUM) [PMID 11991638].
SF3A3 is in a complex with HSPD1 (CORUM) [PMID 12234937]; HTATSF1 (IntAct/CORUM) [PMID 12226669, 14681455, 30765414, 31744343]; IGF2BP3 (CORUM) [PMID 12226669]; IK (CORUM) [PMID 12226669]; ISY1 (CORUM) [PMID 11991638, 12226669]; LSM2 (CORUM) [PMID 11991638, 12226669]; LSM3 (CORUM) [PMID 11991638, 12226669]; LSM4 (CORUM) [PMID 12226669]; LSM6 (CORUM) [PMID 12226669]; LSM7 (CORUM) [PMID 12226669]; LUC7L3 (CORUM) [PMID 12226669]; MAGOH (CORUM) [PMID 11991638, 12226669]; MFAP1 (CORUM) [PMID 12226669]; MOV10 (CORUM) [PMID 12226669]; MTREX (CORUM) [PMID 11991638, 12226669]; NCBP1 (CORUM) [PMID 12226669]; NCBP2 (CORUM) [PMID 12226669]; NUDT21 (CORUM) [PMID 12226669]; PABPC1 (CORUM) [PMID 11991638, 12226669]; PAXBP1 (CORUM) [PMID 12226669]; PHF5A (IntAct/CORUM) [PMID 12234937, 14681455, 30765414, 31744343]; PLRG1 (CORUM) [PMID 11991638, 12226669]; PNN (CORUM) [PMID 11991638]; PPIE (CORUM) [PMID 11991638, 12226669]; PPIH (CORUM) [PMID 12226669].
SF3A3 is in a complex with PPIL1 (CORUM) [PMID 11991638, 12226669]; PPIL2 (CORUM) [PMID 12226669]; PPIL3 (CORUM) [PMID 11991638, 12226669]; PPM1G (CORUM) [PMID 12226669]; PPWD1 (CORUM) [PMID 11991638, 12226669]; PRP4K (CORUM) [PMID 11991638, 12226669]; PRPF18 (CORUM) [PMID 12226669]; PRPF19 (CORUM) [PMID 11991638, 12226669]; PRPF3 (CORUM) [PMID 12226669]; PRPF31 (CORUM) [PMID 12226669]; PRPF4 (CORUM) [PMID 12226669]; PRPF40A (CORUM) [PMID 12226669]; PRPF6 (CORUM) [PMID 11991638, 12226669]; PRPF8 (CORUM) [PMID 11991638, 12226669]; PUF60 (CORUM) [PMID 12226669, 12234937]; RALY (CORUM) [PMID 11991638]; RBM15 (CORUM) [PMID 12226669]; RBM17 (CORUM) [PMID 12226669, 12234937]; RBM22 (CORUM) [PMID 11991638, 12226669]; RBM25 (CORUM) [PMID 12226669]; RBM39 (CORUM) [PMID 12226669]; RBM8A (CORUM) [PMID 11991638, 12226669]; RBMX (CORUM) [PMID 11991638]; RBMX2 (IntAct) [PMID 14681455, 30765414, 31744343]; RNPS1 (CORUM) [PMID 12226669].
SF3A3 is in a complex with SART1 (CORUM) [PMID 11991638, 12226669]; SF1 (CORUM) [PMID 12226669]; SF3A1 (IntAct/CORUM) [PMID 10882114, 11533230, 11991638, 12226669, 12234937, 14681455 and 3 more]; SF3A2 (IntAct/CORUM) [PMID 10882114, 11533230, 11991638, 12226669, 12234937, 14681455 and 3 more]; SF3B1 (IntAct/CORUM) [PMID 11991638, 12226669, 12234937, 14681455, 30765414, 31744343]; SF3B2 (IntAct/CORUM) [PMID 11991638, 12226669, 12234937, 14681455, 30765414, 31744343]; SF3B3 (IntAct/CORUM) [PMID 11991638, 12226669, 12234937, 14681455, 30765414, 31744343]; SF3B4 (IntAct/CORUM) [PMID 12226669, 12234937, 14681455, 30765414, 31744343]; SF3B5 (IntAct/CORUM) [PMID 12234937, 14681455, 30765414, 31744343]; SF3B6 (IntAct/CORUM) [PMID 12226669, 12234937, 14681455, 30765414, 31744343]; SLU7 (CORUM) [PMID 11991638, 12226669]; SMNDC1 (CORUM) [PMID 12226669, 12234937]; SMU1 (CORUM) [PMID 12226669]; SNIP1 (IntAct) [PMID 14681455, 30765414, 31744343]; SNRNP200 (CORUM) [PMID 11991638, 12226669]; SNRNP27 (CORUM) [PMID 12226669]; SNRNP40 (CORUM) [PMID 11991638, 12226669]; SNRNP70 (CORUM) [PMID 12226669]; SNRPA (CORUM) [PMID 12226669]; SNRPA1 (IntAct/CORUM) [PMID 11991638, 12226669, 12234937, 14681455, 30765414, 31744343]; SNRPB (IntAct/CORUM) [PMID 11991638, 12226669, 12234937, 14681455, 30765414, 31744343]; SNRPB2 (IntAct/CORUM) [PMID 11991638, 12226669, 12234937, 14681455, 30765414, 31744343]; SNRPC (CORUM) [PMID 12226669]; SNRPD1 (IntAct/CORUM) [PMID 11991638, 12226669, 12234937, 14681455, 30765414, 31744343]; SNRPD2 (IntAct/CORUM) [PMID 11991638, 12226669, 12234937, 14681455, 30765414, 31744343].
SF3A3 is in a complex with SNRPD3 (IntAct/CORUM) [PMID 11991638, 12226669, 12234937, 14681455, 30765414, 31744343]; SNRPE (IntAct/CORUM) [PMID 11991638, 12226669, 12234937, 14681455, 30765414, 31744343]; SNRPF (IntAct/CORUM) [PMID 11991638, 12226669, 12234937, 14681455, 30765414, 31744343]; SNRPG (IntAct/CORUM) [PMID 11991638, 12226669, 12234937, 14681455, 30765414, 31744343]; SNU13 (CORUM) [PMID 12226669]; SNW1 (CORUM) [PMID 11991638, 12226669]; SPEN (CORUM) [PMID 12226669]; SRRM1 (CORUM) [PMID 11991638, 12226669]; SRRM2 (CORUM) [PMID 11991638, 12226669]; SRRT (CORUM) [PMID 12226669]; SRSF1 (CORUM) [PMID 11991638, 12226669, 12234937]; SRSF11 (CORUM) [PMID 12226669]; SRSF2 (CORUM) [PMID 12226669]; SRSF3 (CORUM) [PMID 12226669]; SRSF4 (CORUM) [PMID 12226669]; SRSF5 (CORUM) [PMID 12226669]; SRSF6 (CORUM) [PMID 12226669]; SRSF7 (CORUM) [PMID 12226669]; SRSF9 (CORUM) [PMID 12226669]; SYF2 (CORUM) [PMID 11991638, 12226669]; SYNCRIP (CORUM) [PMID 11991638]; TCERG1 (CORUM) [PMID 12226669]; TFIP11 (CORUM) [PMID 11991638, 12226669]; THOC1 (CORUM) [PMID 12226669]; THOC2 (CORUM) [PMID 12226669].
SF3A3 is in a complex with THOC3 (CORUM) [PMID 12226669]; THOC5 (CORUM) [PMID 12226669]; THOC6 (CORUM) [PMID 12226669]; THOC7 (CORUM) [PMID 12226669]; TRA2B (CORUM) [PMID 12226669]; TRAP1 (CORUM) [PMID 12234937]; TRIR (CORUM) [PMID 12226669]; TXNL4A (CORUM) [PMID 12226669]; U2AF1 (CORUM) [PMID 11991638, 12226669, 12234937]; U2AF2 (CORUM) [PMID 12226669, 12234937]; U2SURP (CORUM) [PMID 12226669, 12234937]; USP39 (CORUM) [PMID 12226669]; VIRMA (CORUM) [PMID 12226669]; WBP11 (CORUM) [PMID 12226669]; WDR83 (CORUM) [PMID 11991638]; WTAP (CORUM) [PMID 12226669]; XAB2 (CORUM) [PMID 11991638, 12226669]; ZCCHC8 (CORUM) [PMID 11991638]; ZNF207 (CORUM) [PMID 12226669].